JMJD6 (jumonji domain containing 6, arginine demethylase and lysine hydroxylase)
Homo sapiens, LncTarD

Positively regulated targets (1):
- HOTAIR (HOX transcript antisense RNA): Breast cancer, transcriptional regulation, cell metastasis(+); PMID 29229759
